positive regulation of meiotic nuclear division
Macaca mulatta, Gene Ontology annotations

Any process that activates or increases the frequency, rate or extent of meiosis.

Identifier: GO:0045836
Synonyms: positive regulation of meiosis; up regulation of meiosis; up-regulation of meiosis; upregulation of meiosis
Parent terms: is a regulation of meiotic nuclear division; is a positive regulation of meiotic cell cycle; is a positive regulation of nuclear division; is a positive regulation of cell cycle process
Regulates: positively regulates meiotic nuclear division
Child terms with annotated genes: positive regulation of reciprocal meiotic recombination (2); activation of meiosis (3)
Aspect: biological process
Evidence codes: IEA electronic annotation

Genes annotated directly (1):
- SIRT2 (sirtuin 2): involved in, IEA

Further genes annotated to more specific terms (5):
- NPR2 (natriuretic peptide receptor 2)
- PLCB1 (phospholipase C beta 1)
- RAD51AP1 (RAD51 associated protein 1)
- REDIC1 (regulator of DNA class I crossover intermediates 1)
- STRA8 (stimulated by retinoic acid 8)
